calculations
Homo sapiens, Harmonizome dataset GeneRIF Biological Term Annotations

Set type: biological term
Association: gene-biological term associations from literature-supported statements describing functions of genes
Measurement: association by literature curation

Genes (24):
- MSH6 (mutS homolog 6)
- CHRM1 (cholinergic receptor muscarinic 1)
- MSH2 (mutS homolog 2)
- MAPT (microtubule associated protein tau)
- CDK2 (cyclin dependent kinase 2)
- C3 (complement C3)
- SLC6A13 (solute carrier family 6 member 13)
- LDHB (lactate dehydrogenase B)
- SLC6A11 (solute carrier family 6 member 11)
- CR2 (complement C3d receptor 2)
- CASP3 (caspase 3)
- BCHE (butyrylcholinesterase)
- B2M (beta-2-microglobulin)
- POLB (DNA polymerase beta)
- ADA (adenosine deaminase)
- AFM (afamin)
- PPIA (peptidylprolyl isomerase A)
- PTGS1 (prostaglandin-endoperoxide synthase 1)
- APP (amyloid beta precursor protein)
- LDHA (lactate dehydrogenase A)
- RLN3 (relaxin 3)
- CSK (C-terminal Src kinase)
- UHRF1 (ubiquitin like with PHD and ring finger domains 1)
- SOD1 (superoxide dismutase 1)
